GO term: cytoplasm (part 2 of 2)
Species: Danio rerio
Database: Gene Ontology annotations
Description: The contents of a cell excluding the plasma membrane and nucleus, but including other subcellular structures.
Identifier: GO:0005737
Parent terms: is a cellular anatomical structure; part of intracellular anatomical structure
Child terms with annotated genes: cytoplasmic ubiquitin ligase complex (1); protein phosphatase type 1 complex (10); cytoplasmic exosome (RNase complex) (7); phagophore assembly site (21); mitochondrion (803); vacuole (306); endoplasmic reticulum (811); endoplasmic reticulum-Golgi intermediate compartment (32); Golgi apparatus (661); cytosol (872); eukaryotic translation initiation factor 2 complex (2); eukaryotic translation initiation factor 2B complex (2); eukaryotic translation initiation factor 3 complex (15); eukaryotic translation elongation factor 1 complex (2); nascent polypeptide-associated complex (2); cytoplasmic microtubule (36); cell cortex (132); acetolactate synthase complex (1); phosphorylase kinase complex (2); phenylalanine-tRNA ligase complex (1); eukaryotic translation initiation factor 4F complex (7); sarcoplasm (42); membrane coat (41); SNARE complex (25); SCAR complex (13); PAN complex (2); cytoplasmic vesicle (803); N-terminal protein acetyltransferase complex (8); mitochondrial cloud (1); Atg12-Atg5-Atg16 complex (1); proteasome storage granule (1); methylosome (1); pICln-Sm protein complex (1); SMN-Sm protein complex (6); cytoplasmic ribonucleoprotein granule (93); microbody (69); RAVE complex (1); contractile muscle fiber (104); tricarboxylic acid cycle heteromeric enzyme complex (5); perinuclear region of cytoplasm (143); signal recognition particle (2); Ski complex (2); germ plasm (22); phagophore (1); histone mRNA stem-loop binding complex (1); FHF complex (3); cytosolic translation preinitiation complex (15); WASH complex (4); phosphopantothenoylcysteine decarboxylase complex (1); ciliary plasm (85); dense body (1); cytoplasmic region (9); calpain complex (1); procentriole (1); procentriole replication complex (3); neuron projection cytoplasm (19); dynein axonemal particle (12); iron-sulfur cluster assembly complex (5); Atg1/ULK1 kinase complex (4)
Aspect: cellular component
Further genes annotated only to more specific terms: 2889
Evidence codes: EXP inferred from experiment; IBA biological aspect of ancestor; IDA direct assay; IEA electronic annotation; IMP mutant phenotype; ISS sequence or structural similarity; NAS non-traceable author statement

Genes annotated directly: located in, IEA, continued:
btr26 zup1 kdr dusp22b oga dennd4b shc1 alg13 cblb arhgap44b ftr72 tmed6 sgta cited1 myo18aa tprn cry1b tbc1d32 prkceb mroh1 atp10b trim67 dbn1 ndfip1l cyth2
hcfc1b si:ch211-191a16.2 hecw1a si:dkey-46i9.6 camkmt grb14 snx11 dok2 ak1 trim16 cdh31 map3k13 fbxo6.2 raver2 ifi35 cdkn2d gpt2 slc25a24 ets1 lamp3 eif4e2rs1 si:dkey-3h3.3 dhx58 dennd4c ubtd2
chmp1a pfn4 notch1b bmal1b myo7ba traf2a fbxo44.8 herc4 rela elavl1b unm_sa1261 apbb3 ftr31 ftr01 egr2a ep300b stk38l capn1a ccar2 ftr20 rab27b ctnnal1 nlrc11 nme2a phlpp2
patl2 pip4k2cb nf1b sh3pxd2b stac rnf125 si:dkey-26m3.3 pld1a arhgef3 ddx42 smndc1 zfr soul5 si:ch211-247l8.10 cacna1g plekho1b adcy2a dab1b mast3b nanos2 pip5k1bb gdpd3b bloc1s6 trim35-24 sptb
dusp22a dgkg mex3a psmc4 nr4a3 thumpd3 ripk4 pkn1b gapvd1 gltpb rp1l1a ftr81 pip5k1ca si:dkey-71l4.4 psap arl2bp plekha8 casp20 gtpbp1l bida usp7 agap1 obscna obsl1a zgc:63587
desma cbsb elob pip5k1ba samd4b zfhx3b arhgap44a stard10 nusap1 phactr4b vps36 ippk dock4a dtx3 si:dkey-7i4.1 alox5a pla2g4ab sgsm2 plch2a si:dkey-69o16.5 miox msrb1b gucy1a2 si:dkey-222h21.1 ftr26
obscnb caprin1a dpyda acap1 hspa4l lsm6 arhgef2b nlrc9 caskin2b nsfb si:dkey-240n22.1 nrd1a smad9 afap1l1b si:dkey-23k10.2 tekt4 hif1al2 clint1b vps4b nr1h3 ndufaf6 traf3ip2b btr14 pcsk9 si:dkey-118k5.3
si:ch211-237a4.2 slc7a6os eif3eb sec22ba spag9a adcy3a ptk2ba chpt1 cuedc2 capn2l pip5k1ab zmp:0000000625 sdsl plcd4b rapgef6 eif3i myo7bb si:dkey-37m8.11 eps8l1b aldh9a1b gck cops6 emc6 eps8l3b stx3a
parp12a sra1 tsc22d3 lmtk3 kin eif4g1a myrfl tulp4a sft2d3 cept1b pfkla gpx4b grip2b plekha7b si:ch211-196h16.5 si:ch211-15j1.5 nexn zfhx3a nudcd1 wnk2 caskb hspbap1 tor1 prkd4 abhd5a
si:busm1-71b9.3 lcp2a irag3a ide btbd3b gemin2 si:dkey-172j4.3 tut7 inpp5jb specc1lb cnot4a qtrt1 si:dkeyp-50d11.2 myo15ab sgsm1b cnot6a appl1 mylkb shank3b ftr27 serpinb1l2 wwc1 myom1a nlrp12l elmo1
ubash3bb myo9ab grcc10 wnk1a naa30 vps25 snx10b tulp1b cnot2 cdh26.1 wdr83 si:ch211-22k7.9 apbb2b msi2b fmn2b aldh9a1a.2 arhgap32a btr23 nfkbiaa pan3 iqsec3b dnm2a gpib rybpa ftr95
nkiras1 dtna osbpl2b ftr51 si:ch73-252i11.1 triob ank1b ftr94 polr2a mctp2a stk38b anxa1a dnm3b si:dkey-165e24.1 ube4b ftr34 hmbox1b nlrp3l2 txnl1 ipo13a si:ch73-236c18.7 ppp1r14bb bin1a aldh1l2 sstr2b
arhgef9b arvcfb nfatc4 kif13a arid3a taok3a rabgap1l fam110b sesn4 arap3 ddb1 clic2 arid3c dla tecpr1a btr18 elavl1a gdpd5b dbndd1 si:ch211-236p5.2 cpne1 dtx3la nfatc3a ak6 stxbp5b
cdh27 map3k7 dvl3b rab38b parpbp ftr41 si:ch211-227p7.5 gsr lancl2 btr01 si:ch73-174h16.4 nlrc7 afg2a traf3ip2l si:ch211-278p9.1 crebbpb rdm1 ehd4 tgs1 si:ch73-233m11.2 fsd1 iqsec2b cnksr2b si:ch211-191a16.5 ubash3ba
amph sptbn5 tpt1 mffa cert1a arhgap17a si:ch73-24k9.2 cobl ftr03 btr29 ptena cse1l zgc:172182 plcl2 rrm2 sesn1 eef2a.2 fabp10a grb7 akap13a helb arhgef28a dars2 lamtor3 ppp1r13ba
celf6 rnaseh1 capga sh3bp5a ptpreb pid1 si:dkey-72l17.5 rnf166 gpt ndfip2 ftr16 per1b selenou1b nlrp16 gsto2

Genes annotated directly: is active in, IBA | located in, IEA (384):
alkbh8 ivns1abpb arhgef10 mcm3ap xpo4 fpgs mapk14b kctd20 recql4 swap70b kalrnb als2b gphnb si:ch211-204c21.1 igf2bp1 itsn1 rnf123 cpeb2 ikbkg pik3cg ensaa rgs14a pfdn4 sdcbp map3k12
ciapin1 stat1b sult3st2 myo6b hecw2b dact2 bzw1b cryabb mbnl2 herc3 gsk3bb tbcc arhgap19 eif5b otud7b cdc42bpb optn sgk1 ppp1r12a mxd dnm1l nlk2 uba2 trioa celf1
ppp1r1b mark3b vash2 ctnnd1 pak1 mylk3 atcaya synj1 hook1 si:ch211-153b23.3 srpk3 naa15a afg1la bspry stxbp5a trim35-21 arhgef25a sik2b jtb mark3a ivns1abpa per1a ak5 dusp10 si:ch211-223p8.8
sult3st1 cpeb4b mxc mocs3 nsmfb mapk9 trim35-25 btbd10a kif13ba si:ch73-60h1.1 dab2 ksr2 mxb atm mxf cad bzw1a kif16bb chuk dock3 mlf1 ikbkb sbf1 rnf144aa ftsj1
mtpn spast taok1b naa25 stk39 ppp2r1ba mapk8ip1a arhgef25b dusp3a crtc2 dact1 adar ccdc125 trim35-33 celf4 abtb1 prkaa2 padi2 pik3cb cmpk1 sphkap uckl1b pxk si:rp71-17i16.5 ola1
ubap2b cdkn1ba cdc42ep4b fbxo44.1 wdr20a arrb2a ttbk2a naa15b csnk1g2a lmln ccdc88b npm1a ywhaba cpeb3 trim35-10 ppp4cb card14 pacsin1b skap2 cdc42ep1b cluha tnpo1 nt5c3a sik1 hnrnpk
nck1b tti1 acot7 tgfbrap1 hecw1b mark2a siah1 dab1a nudt4a pstpip2 dhx30 pafah1b3 rnf144ab ppp4ca sbf2 rgs12a bnip2 ehd3 prune1 mark2b csnk1db tarbp2 wdr6 sult1st4 trim35-44
btr04 wwp2 trim107 magi2a ndrg1b nccrp1 kynu ubap2a cdk6 usp21 btbd10b eps15l1a smap1 acot11b cmah arhgef1 pitpnc1b acsbg2 igf2bp3 ogfod1 per2 xpo7 ncf4 rwdd1 zmp:0000000524
stat3 mxg si:dkey-17m8.1 gsk3ba cdc42bpab adss2 dnpep stk25b haao camk1a stk36 nars1 fam193b sh2d4ba lmcd1 crtc3 si:ch211-51c14.1 impdh1b gstcd phyhiplb tnpo2b cry3a smox dicer1 nr0b2a
myo6a xpot ensab ttbk1a pcbp3 noxo1b trim35-23 epm2a gnpda2 traf2b mapk13 arhgef10lb npm1b wdr20b mbnl3 arl3b cdh2 ptpn6 rsad1 rnf217 zmp:0000001167 si:ch211-153b23.4 nrbp2a cavin1a sh2d4bb
plcd1b arhgef38 rufy1 tnksb llgl1 tes igf2bp2a pabpn1l dusp7 capn3b trim35-4 prkaa1 stxbp5l jupb mapk8ip1b tbce abhd14a traf1 dusp26 adss1 selenou1a stk24b sult3st5 uckl1a arhgef12b
myh11a prdm1c arhgef10la afmid arhgef12a paox kif13bb celf3a pi4kaa apip magi1b pik3ca fnip2 ksr1a kalrna ubxn1 tnfaip3 metap2a csnk1da gch1 acot11a cavin2a dlec1 trim35-13 arhgap15
gstt1a pitpnab mark4a lap3 trim35-34 siah2l bcar1 ndrg2 capn1b trim23 agap3 cdh28 sult1st7 baalcb ttbk2b wnk3 pfas ighmbp2 pcmtd2b stat4 stat2 plcb3 traf5 pls1 pstpip1a
stk25a celf3b mapk12a rnps1 ehd2a arvcfa nudt3b hace1 rgs12b trim35-22 gskip mapk8ip2 ptpa otud7a btr02 capn8 mark4b si:ch211-175l6.2 crtc1a cluhb stk11ip fbxo10 impdh1a ubap2l pim3
mxe fgf1a myo5b fnip1 ptp4a3b rbfox1 gphna ecpas mxa tsn cdc42ep5 taok1a lhpp bnipl cdv3 ywhabb hipk3b eprs1 ipo5 casp10 LOC558876 cry3b si:ch211-243j20.2 itsn2a sik2a
kpnb1 palmda srpk2 cavin2b msrb2 ube4a trmt5 csnk1g1 gyg2

Genes annotated directly: is active in, IBA (744):
aak1b, aass, acadm, acbd5a, acbd5b, acsbg1, acss2, adad2, adarb1a, adarb2, adgrv1, agap2, agbl2, agbl5, agfg1a, agfg1b, ago2, ago3a, ago3b, ahnak, aifm2, ak2, ak3, ak7a, ak7b,
ak8, akap11, akap12a, aldh3a2b, aldh3b4, ankib1a, ankrd37, anks6, anxa11a, apba1a, apba1b, apba2a, apba2b, apoda.1, apoda.2, arel1, arf5, arg1, arhgap12a, arhgap27, arhgap29a, arhgap29b, arhgap39, arhgap4b, arhgef5,
arhgef7b, arl14, arl3a, arl5a, arl6, arpp21, atp5if1a, atp5if1b, avl9, azin1a, azin1b, bag4, bfsp1, blm, bmp2k, bora, braf, brinp3b, brsk1b, brsk2a, bsdc1, btg3, cahz, calml4b, camk1gb,
camk2b1, camk2b2, camk2d1, camk2d2, camk2g1, camkvb, cap2, capn12, capn15, capn5b, card9, carhsp1, cars1, casp9, cat, ccna1, ccne1, ccnf, ccni2, ccnjl, ccnp, cd2ap, cdadc1, cdc14ab, cdc14b,
cdc25b, cdc25d, cdc7, cdca4, cdk14, cdk15, cdk16, cdk17, cdk18, cdk5r1b, cdkn2, cep192, cfap65, chac1, chac2, chata, chek1, chek2, chka, chodl, clnk, clpb, cmpk2, cmtr1, cnbpa,
cnbpb, cnp, cntrl, cops5, csdc2b, csnk2b, cst3, cth, ctps1a, cul2, cyb5r4, cyp2aa12, cyp2aa6, cyp2aa8, cyp2j20, cyp2k16, cyp2k18, cyp2k20, cyp2k21, cyp2k6, cyp2r1, cyp2u1, cyp2x7, dact3a, dact3b,
dapk2a, dcaf6, dcaf8, dclk3, dctn2, dcun1d4, dcun1d5, ddhd1b, ddi2, ddx17, ddx5, def6a, def6b, def6c, dennd11, denr, dguok, dhx36, dnajc12, dnajc21, dnajc6, dnm1b, dock4b, dspa, dspb,
dtymk, dusp16, dusp19a, dusp5, dusp8b, dynlt1b, dynlt2b, dynlt5, dyrk2, dzip1l, eef1e1, eef1g, efcab11, efs, egln1a, egln1b, egln3, entpd5a, eppk1, etnk1, evpla, fasn, fbxo25, fbxo3, fbxo38,
fbxo40.2, fbxo48, fcho1, fcho2, fdxacb1, fez2a, fgd1, fgd5a, fgd6, fgf12a, fgf12b, fgf13b, fgf16, fgf17, fgf19, fgf3, fgf8a, fgf8b, fggy, fhod1, fhod3a, fhod3b, fign, fignl2, fscn1b,
gab1, gab3, gad1a, gad2, gad3, gadd45aa, gamt, gas2l1, gas2l2, gatd1, gchfr, ggnbp2, gla, glcci1b, glmnb, gmppaa, gmppab, gmppb, gna11a, gna12b, gna14a, gna15.2, gna15.4, gnaq, gnas,
gnb1a, gnb2, gnb3a, gnb4b, gnb5a, gnb5b, grapb, grk5l, grk7a, grk7b, grtp1a, gtpbp3, gtpbp6, guk1a, hdac4, hdac5, hdac7b, hdc, hddc2, hdhd2, herc56.2, hmbsa, hmbsb, hps5, hsh2d,
hspa14, hspa1b, hspa8b, hspb9l, igf2bp2b, il11a, il11b, inpp5b, ip6k1, irak1, irak3, isca1, iscub, isoc1, isoc2, itpk1a, itpk1b, itpka, itpkb, itpkcb, jmy, kank1a, kank1b, kank4, kbtbd12,
kbtbd8, kctd17, kif17, kif1ab, kif20a, kif20ba, kif21a, kif22, kif25, kif2a, kif2c, kif3a, kif3b, kif3cb, kif5aa, kif5c, klhdc3, klhl10a, klhl12, klhl17, klhl2, klhl20, klhl21, klhl29, klhl3,
klhl31, klhl35, klhl38a, klhl38b, klhl43, klhl5, klhl6, kntc1, ky, limk1b, lims1, lin28aa, lix1, lix1l, llgl2, lnx1, lpar2b, lrch1, lrrc18a, lrrc59, lrrc8ab, lrrc8c, lrrc8da, maea, magi3a,
map3k10, map3k20a, map3k21, map3k9, map4k5, mapk15, mapkap1, marchf1, marcksl1a, marcksl1b, mc3r, mc4r, mc5ra, mc5rb, mcf2b, mdfic, meioc, mettl23, mid1, mink1, mios, mmachc, mob2b, mpv17, mpv17l,
mpv17l2, msraa, msrab, mthfs, mthfsd, mtmr10, mtmr11, mtmr3, mtmr7b, mtmr8, myg1, myh11b, myh7, myh7ba, myh7bb, myh7l, myh9a, myha, myhb, myhz1.1, myhz1.1l, myhz1.2, myhz1.3, mylk4a, mylk4b,
mylk5, mylpfa, mylpfb, myo1f, myo1g, myo1ha, myo5ab, myo5c, nacad, naga, nck1a, ndrg3a, necab2, necab3, nedd8, nell2a, nell2b, neu3.5, nmrk2, nova2, npm2a, nppa, nppb, ntmt1, ntmt2,
nucleolin, nudt1, oaz1a, oaz1b, oaz2a, ocrl, odad4, opa1, oscp1b, ovca2, pabir2, pacsin1a, pacsin2, pak4, pak6b, pald1a, palmdb, paox1, parga, pargl, parp10, parp142.2, parp14rs1, parp14rs2.1, parp4,
parp9, patj, pcmt1, pcp4b, pdcl, pdik1l, pdpr, pfdn1, pfn1, pfn2b, pgp, phkg1b, pi4kb, pih1d1, pih1d2, pim2, pimr100, pimr109, pimr117, pimr124, pimr140, pimr141, pimr142, pimr151, pimr154,
pimr156, pimr157, pimr158, pimr167, pimr175, pimr211, pimr64, pimr65, pimr66, pimr67, pimr68, pimr81, pitpnb, pja2, pkia, pkib, pkig, pkmb, pkp1b, pkp3b, plaat1, plaat1l.1, plaat1l.2, plecb, plk2a,
pnck, ppp1cc, ppp1r11, ppp1r16a, ppp3ca, ppp3cb, ppp3cca, ppp3ccb, ppp4r2a, ppp4r2b, prkag2a, prkag2b, prkag3b, prkcbp1l, prr11, prxl2b, pskh1, ptar1, ptpdc1a, ptpn1, ptpn2a, ptpn3, ptpn4b, pttg1ip2, pttg1ipa,
pum1, pvalb2, pvalb7, raf1a, raf1b, ranbp10, rarres3, rassf3, rbfox1l, rbfox3a, rbfox3b, rcan2, rcbtb2, recql, reps1, reps2, rgs11, rgs7a, rgs9a, rhobtb3, rilp, rilpl1, rilpl2, ripk3, rmdn3,
rnf111, rnf115b, rnf146, rnf150a, rnf150b, rnf167, rnf19a, rnf19b, rnf215, rnf34a, rnf34b, rock1, rock2b, ropn1l, rps6ka2, rps6ka3a, rps6ka3b, rps6ka4, rps6ka5, rps6kal, rps6kb1a, rptor, s100s, s1pr1, s1pr2,
s1pr3a, s1pr3b, s1pr4, s1pr5a, sae1, samd9l, sec14l7, sec14l8, selenol, senp6a, senp7b, sephs3, serbp1a, serbp1b, sertad2a, sertad3, sgk2b, sh2d4a, shq1, shtn1, si:ch1073-165f9.2, si:ch1073-390k14.1, si:ch1073-398f15.1, si:ch211-114c12.5, si:ch211-114n24.6,
si:ch211-11k18.4, si:ch211-130m23.2, si:ch211-195b13.1, si:ch211-195b15.8, si:ch211-202f3.3, si:ch211-212k18.15, si:ch211-220i18.4, si:ch211-250g4.3, si:ch211-250n8.1, si:ch211-256e16.3, si:ch211-256m1.8, si:ch211-278j3.3, si:ch211-27e6.1, si:ch211-284e13.9, si:ch211-86h15.1, si:ch73-109i22.2, si:ch73-15b2.5, si:ch73-364h19.2, si:dkey-100n23.3, si:dkey-103j14.5, si:dkey-112g5.3, si:dkey-12e7.4, si:dkey-171c9.3, si:dkey-172m14.1, si:dkey-175m17.7,
si:dkey-183c6.9, si:dkey-18p12.4, si:dkey-1k23.3, si:dkey-219e21.2, si:dkey-219e21.4, si:dkey-240h12.4, si:dkey-265c15.9, si:dkey-29h14.10, si:dkey-42i9.4, si:dkey-56i24.1, si:dkey-79d12.5, si:dkey-93l1.6, si:dkeyp-92c9.2, si:zfos-2326c3.2, si:zfos-323e3.4, sik3, skor1b, sla1b, slbp, slka, slkb, smpd5, sncgb, spop, spopla,
spoplb, srrd, srsf6a, ssh1b, ssh2a, ssh2b, stard9, stmn2a, stmn3, stmnd1, stox2b, styxl2, suco, syne3, taok2a, taok2b, tbc1d2, tbcelb, tdp2a, tdp2b, tesk1a, tesk1b, th2, timcc, tirap,
tk2, tnfaip8l2a, tnfaip8l2b, tnika, tob2, tp53i13, tpd52l2a, tprg1l, trim35-14, trim35-40, trim35-45, trim54, trim62.1, tsnaxip1, ttc12, tuba1b, tuba1c, tubb1, tubb2b, tubb6, tube1, txnrd3, tyw2, tyw3, uba1,
uba3, uba6, ube2l3b, ubr1, ubr3, ubxn6, uck1, uck2a, uck2b, ufc1, ugl, ugp2a, usp2a, usp2b, uxs1, vps39, vrk2, vwa8, wars1, wasa, wee1, wee2, wnk4a, xpo1a, ywhag2,
ywhaz, zar1, zc3h14, zgc:110045, zgc:153169, zgc:163030, zgc:193812, zgc:194839, zgc:66484, zgc:77650, zgc:77752, zgc:92161, zgc:92275, zmp:0000000529, zmp:0000000881, zng1a, znrf1, znrf2b, zyx

Genes annotated directly: located in, ISS; IEA (288):
ankrd45, axin2, myripb, si:dkey-25e12.3, amotl2a, qtrt2, ninl, pef1, hagh, znf703, tbpl1, nmnat2, six1a, hapstr1b, eif5a, rangrf, mdm2, map2k6, spred2b, rpl27, phf23a, usp48, elp5, ier2a, actmap,
ssuh2rs1, ncbp3, steep1, acbd6, rps21, btbd6b, tdrd1, smad2, sumo1, carm1, calcoco1a, setd3, rbm24a, tspan33a, rps15a, smg1, smcr8a, crbn, loxl3b, rfx2, xpo6, naa38, chmp7, atg101, egr1,
loxl3a, smg5, tradd, rpap2, slu7, tent5c, cpsf6, gorab, pou4f3, pelo, bkgd, fem1a, tbx5a, rps28, jade1, krt8, abraxas2, mlst8, spata18, skic8, qki2, afap1l1a, ttll6, nme3, myo9aa,
elavl4, rpusd4, axin1, plcd3a, mical1, mettl21a, lsg1, eif4a3, rplp0, tslig1, mical2b, wwox, neurod1, stac3, naa50, meox1, catip, rbm46, ppp2r3c, rps8a, yap1, rpl35, gid8b, foxo1a, arb2a,
get3, rpl10a, srrt, rpe65a, yars1, sack1d, marchf2, hopx, dsg2.1, tp53, babam1, spag1a, cops4, pabpc1a, trnau1apa, gk5, rab4a, snx17, trnt1, ctnna2, mettl16, psmg1, cibar1, srp54, nudt21,
svbp, dnph1, foxo1b, rpl23, elp2, hdgfl2, vps26b, sarm1, wdr48b, rae1, rpl24, rbm22, emp2, adprs, fxr1, dph1, tigarb, rab3gap1, smu1a, alkbh6, cops2, sars1, rpl13, batf, inka1a,
elp6, entr1, mettl2a, lancl1, phf23b, cops9, pycr3, sod1, cdk9, pdcd10a, khdc4, cops3, mvda, aspnat, magoh, sde2, dnai7, banf1, ngdn, tdrd3, slc46a1, ints11, mettl3, tmub1, anp32a,
nmt2, tonsl, svep1, naa40, rtcb, desi2, babam2, shfl, tigara, ilrun, rpl36a, yod1, fbxl15, amotl2b, rnf207b, dync2li1, ybx1, usp45, nosip, thap11, rbm47, rps3a, rps7, hnmt, sirt2,
rpl36, smad1, trappc2, hpda, ppm1h, rasef2, flt4, dcaf12, perp, ufsp2, wdr82, helz, hdac8, tmem258, sepsecs, ints7, srsf1b, nxnl1, apc, smcr8b, slc30a5, vdra, rps25, hoatz, cfap36,
atoh8, zc4h2, sec31a, eef1akmt1, atg3, rpl10, armh3, ilf3b, vps26a, ppp2r2d, etfbkmt, fbxw11a, zgc:162255, rps4x, exosc9, mdm4, dis3l, tipin, pdcd10b, casc3, pitx2, rps18, qkia, rpl34, litaf,
nit2, ric8a, znf574, lmod3, vdrb, rpl18a, naa20, becn1, tenm4, gpn3, adi1, cfap276, nek8, naa35, meak7, rpl19, slc30a7, dync1i2a, ripor2, pdzd11, six1b, drc4, rbm44, fbxw11b, ecsit,
ncbp2, thoc7, smg7, fmnl3, scrib, eef2b, cnot6l, polb, cfap299, katnb1, cnot1, exd1, cep55l

Genes annotated directly: is active in, IBA | located in, ISS; IEA (110):
- aamdc (adipogenesis associated, Mth938 domain containing)
- adat2 (adenosine deaminase tRNA specific 2)
- adat3 (adenosine deaminase tRNA specific 3)
- agtpbp1 (ATP/GTP binding carboxypeptidase 1)
- airim (AFG2 interacting ribosome maturation factor)
- als2a (alsin Rho guanine nucleotide exchange factor ALS2 a)
- arih1 (ariadne ubiquitin-conjugating enzyme E2 binding protein homolog 1 (Drosophila))
- arih1l (ariadne homolog, ubiquitin-conjugating enzyme E2 binding protein, 1 like)
- asrgl1 (asparaginase and isoaspartyl peptidase 1)
- atg4b (autophagy related 4B, cysteine peptidase)
- atg4da (autophagy related 4D, cysteine peptidase a)
- bap1 (BRCA1 associated deubiquitinase 1)
- bcdin3d (BCDIN3 domain containing)
- bdh2 (3-hydroxybutyrate dehydrogenase 2)
- bzw2 (basic leucine zipper and W2 domains 2)
- cactin (cactin)
- caprin2 (caprin family member 2)
- cavin4a (caveolae associated protein 4a)
- ccdc40 (coiled-coil domain 40 molecular ruler complex subunit)
- ccdc88c (coiled-coil and HOOK domain protein 88C)
- ccnd1 (cyclin D1)
- cdc123 (cell division cycle 123 homolog (S. cerevisiae))
- cdin1 (CDAN1 interacting nuclease 1)
- celf2 (cugbp, Elav-like family member 2)
- cfap418 (cilia and flagella associated protein 418)
- cib2 (calcium and integrin binding family member 2)
- cmtr2 (cap methyltransferase 2)
- cnep1r1 (CTD nuclear envelope phosphatase 1 regulatory subunit 1)
- cpeb1b (cytoplasmic polyadenylation element binding protein 1b)
- cpeb4a (cytoplasmic polyadenylation element binding protein 4a)
- dnd1 (DND microRNA-mediated repression inhibitor 1)
- drc9 (dynein regulatory complex subunit 9)
- dstyk (dual serine/threonine and tyrosine protein kinase)
- dusp29 (dual specificity phosphatase 29)
- eef1akmt2 (EEF1A lysine methyltransferase 2)
- elp3 (elongator acetyltransferase complex subunit 3)
- elp4 (elongator acetyltransferase complex subunit 4)
- fbxo5 (F-box protein 5)
- fbxo9 (F-box protein 9)
- gdpgp1 (GDP-D-glucose phosphorylase 1)
- gle1 (GLE1 RNA export mediator)
- gpn2 (GPN-loop GTPase 2)
- hif1an (hypoxia inducible factor 1 subunit alpha inhibitor)
- hspa8 (heat shock protein 8)
- ift20 (intraflagellar transport 20 homolog (Chlamydomonas))
- impact (impact RWD domain protein)
- impdh2 (inosine monophosphate dehydrogenase 2)
- ints3 (integrator complex subunit 3)
- intu (inturned planar cell polarity protein)
- jmjd4 (jumonji domain containing 4)
- jmjd6 (jumonji domain containing 6, arginine demethylase and lysine hydroxylase)
- kank2 (KN motif and ankyrin repeat domains 2)
- katna1 (katanin catalytic subunit A1)
- katnal1 (katanin p60 subunit A like 1)
- kcmf1 (potassium channel modulatory factor 1)
- keap1a (kelch like ECH associated protein 1a)
- keap1b (kelch like ECH associated protein 1b)
- klhl24a (kelch like family member 24a)
- klhl40a (kelch like family member 40a)
- klhl40b (kelch like family member 40b)
- klhl41a (kelch like family member 41a)
- klhl41b (kelch like family member 41b)
- lin28ab (lin-28 RNA binding posttranscriptional regulator Ab)
- mapk14a (mitogen-activated protein kinase 14a)
- mapk8b (mitogen-activated protein kinase 8b)
- msto1 (misato mitochondrial distribution and morphology regulator 1)
- mtmr12 (myotubularin related protein 12)
- mtmr2 (myotubularin related protein 2)
- mturn (maturin, neural progenitor differentiation regulator homolog (Xenopus))
- mvp (major vault protein)
- myo1ca (myosin Ic, paralog a)
- myo1d (myosin 1D)
- nkd2a (NKD inhibitor of WNT signaling pathway 2a)
- nkd2b (NKD inhibitor of WNT signaling pathway 2b)
- nmd3 (NMD3 ribosome export adaptor)
- osgep (O-sialoglycoprotein endopeptidase)
- park7 (parkinson protein 7)
- pithd1 (PITH (C-terminal proteasome-interacting domain of thioredoxin-like) domain containing 1)
- pkp2 (plakophilin 2)
- pls3 (plastin 3 (T isoform))
- psmb1 (proteasome 20S subunit beta 1)
- pym1 (PYM homolog 1, exon junction complex associated factor)
- ran (RAN, member RAS oncogene family)
- ranbp9 (RAN binding protein 9)
- rgn (regucalcin)
- rimkla (ribosomal modification protein rimK like family member A)
- rnf14 (ring finger protein 14)
- sart3 (spliceosome associated factor 3, U4/U6 recycling protein)
- sephs1 (selenophosphate synthetase 1)
- sh3pxd2aa (SH3 and PX domains 2Aa)
- shoc2 (SHOC2 leucine rich repeat scaffold protein)
- smurf2 (SMAD specific E3 ubiquitin protein ligase 2)
- smyd4 (SET and MYND domain containing 4)
- spata2 (spermatogenesis associated 2)
- stk3 (serine/threonine kinase 3 (STE20 homolog, yeast))
- tdrd9 (tudor domain containing 9)
- tnfaip8l1 (tumor necrosis factor, alpha-induced protein 8-like 1)
- tnfaip8l3 (tumor necrosis factor, alpha-induced protein 8-like 3)
- tollip (toll interacting protein)
- traf6 (TNF receptor-associated factor 6)
- ttc17 (tetratricopeptide repeat domain 17)
- ufm1 (ubiquitin-fold modifier 1)
- upf3a (UPF3A regulator of nonsense mediated mRNA decay)
- upf3b (UPF3B regulator of nonsense mediated mRNA decay)
- vrk1 (VRK serine/threonine kinase 1)
- wdr11 (WD repeat domain 11)
- ywhag1 (3-monooxygenase/tryptophan 5-monooxygenase activation protein, gamma polypeptide 1)
- zgc:103482 (zgc:103482)
- zgc:123105 (zgc:123105)
- zmynd10 (zinc finger, MYND-type containing 10)

Genes annotated directly: is active in, ISS | located in, ISS; IEA (8):
brat1, cygb1, cygb2, rnf2, setdb1a, setdb1b, smyd5, tssc4

Genes annotated directly: located in, ISS (32):
vcp, nr6a1a, wtap, mms19, wnt11f2, ctdnep1b, mylipb, ptf1a, atp2b2, smyd2b, hdac3, nipsnap2, actr2a, ufl1, setd1ba, usp12a, ctdnep1a, esr1, mcrip1, nr6a1b, gapdh, snap25a, smyd2a, actr2b, emc2,
slc30a6, tprkb, adsl, terf2ip, rtraf, snap25b, pierce1

Genes annotated directly: is active in, IBA | located in, IEA; ISS (8):
adrm1, dnaaf2, dnmbp, dtd1, farsa, hexim1, upf1, vipas39

Genes annotated directly: located in, IEA; ISS (7):
copb1, ddit4, dpydb, dpysl3, ngly1, rbm8a, smn1

Genes annotated directly: colocalizes with, IBA (5):
- ccdc69 (coiled-coil domain containing 69)
- mtus1a (microtubule associated tumor suppressor 1a)
- si:busm1-105l16.2 (si:busm1-105l16.2)
- si:ch211-163b2.4 (si:ch211-163b2.4)
- si:dkey-88n24.5 (si:dkey-88n24.5)

Genes annotated directly: is active in, IBA | located in, ISS (4):
sh3bp4a, ythdf2, prkra, glyctk

Complexes and other annotated entities (4):
- CPAP-STIL complex: located in, NAS PMID:22020124
- NLRP1 inflammasome, variant 2: located in, NAS PMID:30150286
- SLBP-SLIP1 complex: located in, NAS PMID:23286197
- NLRP1 inflammasome, variant 1: located in, NAS PMID:30150286
